TMPO (Homo sapiens): relations recorded in MSigDB transcription factor motif sets

TMPO has its expression controlled by CEBPG; E2F1; E2F4; HAND1; NR1H3; RB1; SP1; SPI1; TFDP1; TFDP2; VDR; ZNF384.